regulation of epidermal cell division
Xenopus tropicalis, Gene Ontology annotations

Any process that modulates the frequency, rate or extent of the physical partitioning and separation of an epidermal cell into daughter cells. An epidermal cell is any of the cells that make up the epidermis.

Identifier: GO:0010482
Parent terms: is a regulation of cell division
Regulates: regulates epidermal cell division
Aspect: biological process
Evidence codes: IBA biological aspect of ancestor

Genes annotated directly (1):
- kdf1 (keratinocyte differentiation factor 1): involved in, IBA
